Organism: Bos taurus
Source: Gene Ontology annotations
Aspect: biological process
Evidence codes: IEA electronic annotation

Genes annotated directly (1):
- SIX3 (SIX homeobox 3): involved in, IEA

GO term: telencephalon regionalization
The regionalization process that creates areas within the forebrain that will direct the behavior of cell migration in differentiation as the telencephalon develops.
Identifier: GO:0021978
Parent terms: is a regionalization; part of telencephalon development; part of forebrain regionalization
